CARD14
Homo sapiens, Harmonizome dataset Pathway Commons Protein-Protein Interactions

caspase recruitment domain family, member 14. This gene encodes a caspase recruitment domain-containing protein that is a member of the membrane-associated guanylate kinase (MAGUK) family of proteins. Members of this protein family are scaffold proteins that are involved in a diverse array of cellular processes including cellular adhesion, signal transduction and cell polarity control. This protein has been shown to specifically interact with BCL10, a protein known to function as a positive regulator of cell apoptosis and NF-kappaB activation. Alternate splicing results in multiple transcript variants. [provided by RefSeq, Apr 2012] (NCBI Entrez Gene Database, 79092)

Link: http://www.ncbi.nlm.nih.gov/gene/79092
Set type: interacting protein
Association: protein-protein associations from low-throughput or high-throughput protein-protein interaction data
Measurement: association by data aggregation

Genes (3):
- TRIP13 (thyroid hormone receptor interactor 13)
- HECW2 (HECT, C2 and WW domain containing E3 ubiquitin protein ligase 2)
- BCL10 (BCL10 immune signaling adaptor)
